Organism: Mus musculus
Source: Gene Ontology annotations
Aspect: biological process
Evidence codes: ISO sequence orthology

Genes annotated directly (1):
- Synj1 (synaptojanin 1): involved in, ISO

Further genes annotated to more specific terms (2):
- Pld3 (phospholipase D family member 3)
- Pld4 (phospholipase D family member 4)

GO term: positive regulation of endosome organization
Any process that activates or increases the frequency, rate or extent of endosome organization.
Identifier: GO:1904980
Synonyms: positive regulation of endosome organisation; up regulation of endosome organisation; up regulation of endosome organization; up-regulation of endosome organisation; up-regulation of endosome organization; upregulation of endosome organisation
Parent terms: is a positive regulation of organelle organization; is a regulation of endosome organization
Regulates: positively regulates endosome organization
Child terms with annotated genes: positive regulation of intralumenal vesicle formation (2)
